PLS1
Homo sapiens, Harmonizome dataset NURSA Protein-Protein Interactions

plastin 1. Plastins are a family of actin-binding proteins that are conserved throughout eukaryote evolution and expressed in most tissues of higher eukaryotes. In humans, two ubiquitous plastin isoforms (L and T) have been identified. The protein encoded by this gene is a third distinct plastin isoform, which is specifically expressed at high levels in the small intestine. Alternatively spliced transcript variants varying in the 5' UTR, but encoding the same protein, have been found for this gene. A pseudogene of this gene is found on chromosome 11.[provided by RefSeq, Feb 2010] (NCBI Entrez Gene Database, 5357)

Link: http://www.ncbi.nlm.nih.gov/gene/5357
Set type: interacting protein
Association: protein-protein associations by co-occurrence of proteins in complexes recovered using IP-MS
Measurement: protein complex by immuno-precipitation followed by mass spectrometry

Genes (1):
DNAH3
